Organism: Arabidopsis thaliana
Source: Gene Ontology annotations
Aspect: molecular function
Evidence codes: EXP inferred from experiment; IEA electronic annotation

Genes annotated directly (1):
- AT3G20390 (endoribonuclease L-PSP family protein): enables, EXP PMID:25070638; IEA

GO term: 2-iminobutanoate deaminase activity
Catalysis of the reaction: 2-iminobutanoate + H2O = 2-oxobutanoate + NH4+.
Identifier: GO:0120242
Parent terms: is a 2-iminobutanoate/2-iminopropanoate deaminase activity
